# chloride transmembrane transport

Organism: Homo sapiens
Source: miEAA, miRPathDB GO Biological process mature

microRNAs (3):
hsa-miR-335-5p, hsa-miR-4776-5p, hsa-miR-6731-3p
